Transcription factor: IRF9 (interferon regulatory factor 9)
Species: Homo sapiens
Database: ChEA3, Enrichr query co-occurrence library
Content: the 300 genes that most often appear with the factor in gene lists submitted for enrichment analysis

Co-occurring genes (294):
STAT1, IFIT3, IRF7, ISG15, IFIT1, IFI44, IFIT2, PARP9, XAF1, RIGI, IFIH1, IFI35, IFITM3, IRF1, MX1, USP18, PARP14, GBP2, STAT2, OAS2, RSAD2, SAMD9L, RTP4, LGALS3BP, CXCL10,
SEC14L2, OASL, DDX60, UBE2L6, BST2, PSMB9, B2M, PARP12, DTX3L, ISG20, OAS1, EIF2AK2, IFITM1, OAS3, PSMB8, IFI27, HERC6, CMPK2, MX2, EGR1, IFI6, DHX58, TXNIP, EPSTI1, HELZ2,
LY6E, FOS, IFI44L, BHLHE40, NMI, GBP4, SP110, GBP3, PLSCR1, TNFSF10, SP100, JUNB, TRIM21, UBA7, CD74, ICAM1, STAT3, CDKN1A, HOOK2, ADAR, NCOA3, SLC38A1, NFKBIA, CCL5, PSME2,
ZFP36, DDIT4, IFITM2, ATF3, ZNFX1, PSMB10, JUN, SOCS3, CTSS, CCL2, NLRC5, MT2A, AURKB, DUSP12, RNF213, CEBPB, TAPBP, BCL3, ZBP1, BCL6, WARS1, CEBPD, PSME1, SAMHD1, SHISA5,
SGK1, CD274, GRN, TRIM25, LGALS3, HMOX1, LAP3, MYD88, KLF4, SEC14L3, TNFAIP3, IFI16, KLF6, SLFN5, GBP1, PML, BTG2, SAMD9, CASP1, GBP5, IER3, TIMP1, LGALS9, BIRC3, TRIM22,
PARP10, CASP4, CD44, TGFBI, TMEM140, IFI30, NFKBIZ, TSC22D3, PXDN, MVP, TGM2, CD68, ZC3HAV1, VIM, LGALS13, ITM2C, DDR2, HERC5, IRF8, MYC, SERPING1, THBS1, NAMPT, ID2, ID3,
ADM, CTDSP2, CSTB, DUSP6, IRGM, GADD45B, S100A6, BTG1, CXXC1, CTSC, NUPR1, TNFAIP2, CTSH, S100A4, HSPB1, TDRD7, C3, TENT5A, LGALS1, ID1, MLKL, SLC15A3, ANXA1, NDRG1, RELB,
ABCA1, DUSP5, TRAF3, GDF15, PRNP, RGS2, CITED2, LYN, PLAUR, ANXA2, AHNAK, LCN2, CCND1, GADD45A, PTGS2, LAPTM5, NIBAN1, CSF1, TOX4, STING1, CFB, LONP1, S100A10, LITAF, CCN2,
APOL6, CTSB, SOCS1, EFNA2, IL6, SDC4, OPTN, EMP3, IL1B, ZFP36L1, CXCR4, H1-2, MAFB, DDIT3, ARHGDIB, PHLDA1, MTCH1, GCH1, PMAIP1, SERPINE1, SLC7A5, MSN, KLF2, S100A8, TLR3,
PPP1R15A, RHOB, LGMN, ITGB2, GLRX, FN1, EMP1, DLEC1, SOCS2, BATF2, TAGLN2, MCL1, VEGFA, DRAM1, CD14, SOD2, GPNMB, SRGN, TLR2, CYP1B1, PLK2, NFKB2, IFIT5, XBP1P1, CAPG,
PHF11, RAC2, SERPINB8, TINAGL1, CCND2, LRIG1, TUBA1A, IL7R, PLEK, CD9, ETS2, FASN, CFLAR, FCER1G, MAFF, PLAAT4, MAP3K8, SLC2A3, ARID5B, SQSTM1, DHRS3, IGFBP3, HSPA8, DNPEP, CSRNP1,
CXCL2, NAPSA, LAMP3, MOV10, FABP5P1, IGFBP4, TNFRSF1B, HSPA5, UNC93B1, SMIM29, IRF2, UPP1, TNFRSF1A, FYB1, CLU, NFIL3, TFRC, SLC2A1, FXYD5
